GO term: phosphatidylinositol-4,5-bisphosphate 5-phosphatase activity
Species: Saccharomyces cerevisiae S288C
Database: Gene Ontology annotations
Description: Catalysis of the reaction: 1-phosphatidyl-1D-myo-inositol 4,5-bisphosphate + H2O = 1-phosphatidyl-1D-myo-inositol 4-phosphate + phosphate.
Identifier: GO:0004439
Synonyms: PI(4,5)P2 5-phosphatase activity
Parent terms: is a phosphatidylinositol phosphate 5-phosphatase activity; is a phosphatidylinositol-4,5-bisphosphate phosphatase activity
Aspect: molecular function
Evidence codes: IBA biological aspect of ancestor; IDA direct assay; IEA electronic annotation; IMP mutant phenotype; RCA reviewed computational analysis

Genes annotated directly (4):
- INP51 (phosphoinositide 5-phosphatase INP51): enables, IDA PMID:10224048; IMP PMID:9438131; IDA PMID:9565610; IMP PMID:9565610; 3 more
- INP52 (phosphatidylinositol-3-/phosphoinositide 5-phosphatase INP52): enables, IDA PMID:10224048; IMP PMID:9438131; IEA; IBA; 1 more
- INP53 (phosphatidylinositol-3-/phosphoinositide 5-phosphatase INP53): enables, IDA PMID:10224048; IMP PMID:9438131; IEA; IBA; 1 more
- INP54 (phosphoinositide 5-phosphatase INP54): enables, IDA PMID:10660045; IEA; IBA; RCA (part of phosphatidylinositol phosphate biosynthetic process; occurs in cytosol; has input water; has input 1-phosphatidyl-1D-myo-inositol 4,5-bisphosphate; has output 1-phosphatidyl-1D-myo-inositol 4-phosphate)
